Organism: Mus musculus
Source: Gene Ontology annotations
Aspect: biological process
Evidence codes: IDA direct assay; IEA electronic annotation; IGI genetic interaction; IMP mutant phenotype; ISO sequence orthology; ISS sequence or structural similarity

Genes annotated directly (22):
- Akt1 (Akt serine/threonine kinase 1): acts upstream of or within, IMP PMID:24101522
- Ctnnb1 (catenin beta 1): acts upstream of or within, IMP PMID:19515974
- Dicer1 (dicer 1, ribonuclease type III): acts upstream of or within, IMP PMID:20223197
- Dlg1 (discs large MAGUK scaffold protein 1): acts upstream of or within, IMP PMID:20448149
- Hes5 (hes family bHLH transcription factor 5): acts upstream of or within, IMP PMID:17006542
- Kif14 (kinesin family member 14): involved in, IMP PMID:23308235; IMP PMID:24931760
- Lgi4 (leucine-rich repeat LGI family, member 4): involved in, IDA PMID:16341215; ISS; IEA; ISO
- Mir219a-1 (microRNA 219a-1): acts upstream of or within, IDA PMID:20223197
- Mir219a-2 (microRNA 219a-2): acts upstream of or within, IDA PMID:20223197
- Mtor (mechanistic target of rapamycin kinase): acts upstream of or within, IMP PMID:24101522
- Ncmap (noncompact myelin associated protein): involved in, IEA
- Nkx6-2 (NK6 homeobox 2): involved in, IMP PMID:15601927
- Nsun5 (NOL1/NOP2/Sun domain family, member 5): involved in, IMP PMID:31174389
- Ptn (pleiotrophin): involved in, IMP PMID:27445335
- Ptprz1 (protein tyrosine phosphatase receptor type Z, polypeptide 1): involved in, IMP PMID:27445335
- Rara (retinoic acid receptor, alpha): involved in, ISO; IEA
- Sirt2 (sirtuin 2): involved in, IMP PMID:21949390; ISO; IEA
- Tcf7l2 (transcription factor 7 like 2, T cell specific, HMG box): acts upstream of or within, IMP PMID:19503085
- Tenm4 (teneurin transmembrane protein 4): involved in, ISS; IEA; ISO
- Tg (thyroglobulin): acts upstream of or within, IMP PMID:1508304
- Tnfrsf1b (tumor necrosis factor receptor superfamily, member 1b): involved in, IGI with Cx3cr1 (occurs in microglial cell; occurs in spinal cord; part of regulation of neuroinflammatory response) PMID:28052249
- Zpr1 (ZPR1 zinc finger): involved in, IMP PMID:22422766

Genes annotated directly: involved in, ISO (8):
Cdh2, Cyfip1, Rarb, Rarg, Rxra, Rxrb, Rxrg, Tymp

Further genes annotated to more specific terms (37):
Jam2 Tmem98 Qki Wasf3 Tppp Hgf Egr2 S100b Smarca4 Pten Lpin1 Eif2ak3 Rnf220 Nrdc Trf Slc25a12 Tnfrsf21 Mag Rnf10 Mtmr2 Dag1 Itgax Sgms1os1 Myrf Fig4
Nrg1 Ctsc Ngfr Mir23a Pard3 Cst7 Tnf Sox10 Cdk18 Ifng Igf1 Zfp488

GO term: regulation of myelination
Any process that modulates the frequency, rate or extent of the formation of a myelin sheath around nerve axons.
Identifier: GO:0031641
Parent terms: is a regulation of cellular process; is a regulation of nervous system development
Regulates: regulates myelination
Child terms with annotated genes: negative regulation of myelination (11); positive regulation of myelination (30)
